Organism: Drosophila melanogaster
Source: Alliance of Genome Resources disease annotations
Evidence codes: IEA electronic annotation

Associated genes (4):
- betaTub97EF (beta-Tubulin at 97EF): implicated via orthology, IEA based on TUB2 (Sce), TUBB1 (Hsa)
- betaTub56D (beta-Tubulin at 56D): implicated via orthology, IEA based on TUB2 (Sce)
- betaTub85D (beta-Tubulin at 85D): implicated via orthology, IEA based on TUB2 (Sce)
- betaTub60D (beta-Tubulin at 60D): implicated via orthology, IEA based on TUB2 (Sce)

Disease: autosomal dominant isolated macrothrombocytopenia 1
A thrombocytopenia that is characterized by macrothrombocytopenia with normal platelet aggregation and has material basis in autosomal dominant inheritance of mutation in the tubulin beta-1 (TUBB1) gene on chromosome 20q13.3.
Identifier: DOID:0090102
Synonyms: autosomal dominant macrothrombocytopenia TUBB1-related; MACTHC1; TUBB1-RELATED CONDITION
Parent terms: is a autosomal dominant disease; is a Isolated Macrothrombocytopenia
